Organism: Homo sapiens
Source: Harmonizome dataset InterPro Predicted Protein Domain Annotations
Set type: protein domain
Association: protein-protein domain associations by sequence similarity to domain signatures
Measurement: association by computational motif search

Genes (20):
- HOXA5 (homeobox A5)
- HOXB2 (homeobox B2)
- HOXA3 (homeobox A3)
- HOXB6 (homeobox B6)
- HOXB4 (homeobox B4)
- HOXA4 (homeobox A4)
- HOXA7 (homeobox A7)
- HOXD4 (homeobox D4)
- HOXB5 (homeobox B5)
- HOXB8 (homeobox B8)
- HOXC6 (homeobox C6)
- HOXD3 (homeobox D3)
- HOXC4 (homeobox C4)
- HOXA6 (homeobox A6)
- HOXB7 (homeobox B7)
- HOXB3 (homeobox B3)
- HOXD8 (homeobox D8)
- HOXC5 (homeobox C5)
- HOXA2 (homeobox A2)
- HOXC8 (homeobox C8)

Set: Homeobox protein, antennapedia type, conserved site
Link: https://www.ebi.ac.uk/interpro/entry/IPR001827
